small-subunit processome
Xenopus tropicalis, Gene Ontology annotations

A large ribonucleoprotein complex that is an early preribosomal complex. In S. cerevisiae, it has a size of 80S and consists of the 35S pre-rRNA, early-associating ribosomal proteins most of which are part of the small ribosomal subunit, the U3 snoRNA and associated proteins.

Identifier: GO:0032040
Synonyms: small subunit processome; SSU processome
Parent terms: is a preribosome; is a nuclear protein-containing complex; part of nucleolus
Aspect: cellular component
Evidence codes: IBA biological aspect of ancestor; IEA electronic annotation; ISS sequence or structural similarity

Genes annotated directly (3):
- tbl3 (transducin (beta)-like 3): part of, IEA
- wdr75 (WD repeat domain 75): part of, IEA
- nol6 (nucleolar protein 6): part of, ISS; IBA

Genes annotated directly: part of, ISS (5):
ngdn, pno1, rps19bp1, rps3a, utp15

Genes annotated directly: part of, IEA; IBA (10):
bms1 fcf1 imp4 nop14 nop56 nop58 utp11 utp14a utp23 wdr36

Genes annotated directly: part of, IBA (24):
nol10, utp20, utp18, utp4, fbl, utp6, krr1, emg1, pdcd11, rps13, utp3, wdr46, imp3, rrp9, nat10, pwp2, rps7, mphosph10, wdr3, utp25, snu13, noc4l, dcaf13, rcl1
